Disease: branched-chain keto acid dehydrogenase kinase deficiency
Species: Mus musculus
Database: Alliance of Genome Resources disease annotations
Description: An amino acid metabolic disorder that is characterized by autism, epilepsy, intellectual disability, and reduced levels of branched-chain amino acids that has material basis in homozygous mutation in the branched chain keto acid dehydrogenase kinase gene (BCKDK) on chromosome 16p11.
Identifier: DOID:0090126
Synonyms: autism-epilepsy syndrome due to branched chain ketoacid dehydrogenase kinase deficiency; BCKDKD; BCKDK deficiency; BCKDK-RELATED CONDITION; BCKDK-RELATED DISORDERS
Parent terms: is a autosomal recessive disease; is a intellectual disability; is a autistic disorder; is a epilepsy; is a Metabolic Brain Diseases, Inborn; is a amino acid metabolic disorder
Evidence codes: IEA electronic annotation; TAS traceable author statement

Associated genes (1):
- Bckdk (branched chain ketoacid dehydrogenase kinase): implicated, TAS (Bckdk<Gt(VICT48)710Lex>) PMID:22956686 | implicated via orthology, IEA based on BCKDK (Hsa), Bckdk (Rno)
